Organism: Homo sapiens
Source: DISEASES (Jensen lab), knowledge channel; confidence from 1 to 5

Genes annotated directly (3):
- KRT14 (keratin 14): confidence 5, MedlinePlus
- KRT5 (keratin 5): confidence 5, MedlinePlus
- PLEC (plectin): confidence 5, MedlinePlus

Term: ICD10:Q810
